Electrocardiogram: P-R interval
Homo sapiens, Enrichr library DisGeNET

Set type: genes associated with a disease
Resource: https://www.disgenet.org

Genes (22):
TJAP1 CNTN6 WIPF2 KIF13B WNT11 MEIS1 ABCB5 SCN10A ARHGAP24 DYSF SCN5A RAP1GAP2 GAREM1 ITGA9 C1QTNF7 CAV1 TBX5 LPIN2 LINC01340 YES1 ASIC2 HSPB8
